# IRIS COLOBOMA

Organism: Rattus norvegicus
Source: Rat Genome Database disease ontology annotations
Evidence codes: ISO sequence orthology

This is an eye disease characterized by missing pieces of tissue in structures that form the iris.

Genes annotated directly (18):
- Notch2 (notch receptor 2): ISO from ClinVar PMID:19445024
- Tfap2a (transcription factor AP-2 alpha): ISO from ClinVar PMID:25741868
- Kmt2d (lysine methyltransferase 2D): ISO from ClinVar PMID:25741868
- Stag2 (STAG2 cohesin complex component): ISO from ClinVar PMID:25741868
- Bcor (BCL6 co-repressor): ISO from ClinVar
- Col3a1 (collagen type III alpha 1 chain): ISO from ClinVar PMID:25741868
- Puf60 (poly-U binding splicing factor 60): ISO from ClinVar PMID:25741868
- Mmachc (metabolism of cobalamin associated C): ISO from ClinVar PMID:19370762
- Cc2d2a (coiled-coil and C2 domain containing 2A): ISO from ClinVar PMID:16199547
- Ash1l (ASH1 like histone lysine methyltransferase): ISO from ClinVar PMID:25741868
- Chd7 (chromodomain helicase DNA binding protein 7): ISO from ClinVar PMID:16169932
- Ppp2r5c (protein phosphatase 2, regulatory subunit B', gamma): ISO from ClinVar PMID:25741868
- Pax6 (paired box 6): ISO from ClinVar PMID:25741868
- Satb2 (SATB homeobox 2): ISO from ClinVar PMID:25741868
- Tmem67 (transmembrane protein 67): ISO from ClinVar PMID:25741868
- Prr12 (proline rich 12): ISO from ClinVar PMID:25741868
- Dync1h1 (dynein cytoplasmic 1 heavy chain 1): ISO from ClinVar
- Rbp4 (retinol binding protein 4): ISO from ClinVar PMID:25910211

Identifier: DOID:9001575
Parent terms: is a coloboma
